Tumor cells, Pancreas
Homo sapiens, singleCellBase

Subtypes: Cancer cells cluster 1; Cancer cells cluster 2
Papers: Single-Cell RNA Sequencing Reveals Stromal Evolution into LRRC15+ Myofibroblasts as a Determinant of Patient Response to Cancer Immunotherapy | Integrating microarray-based spatial transcriptomics and single-cell RNA-seq reveals tissue architecture in pancreatic ductal adenocarcinomas
Tissue: Pancreas

Markers, PMID 31699795 (2):
- AGR2 (anterior gradient 2, protein disulphide isomerase family member)
- FXYD3 (FXYD domain containing ion transport regulator 3)

Markers, PMID 31932730 (1):
- TM4SF1 (transmembrane 4 L six family member 1)

Markers, PMID 31932730 (1):
- S100A4 (S100 calcium binding protein A4)
